SF3B2 (Homo sapiens): relations recorded in curated interaction databases

SF3B2 interacts with AAR2 (BioGRID) [PMID 28515276]; ACBD3 (BioGRID) [PMID 35831314]; ACE2 (BioGRID) [PMID 36057605]; ACTC1 (BioGRID) [PMID 30890647]; ACTR1B (BioGRID) [PMID 35831314]; ADARB1 (BioGRID) [PMID 32433965]; AGO1 (IntAct) [PMID 17932509]; AGO2 (IntAct) [PMID 17932509]; AGO4 (BioGRID) [PMID 33961781]; AHCY (BioGRID) [PMID 35831314]; AKAP9 (BioGRID) [PMID 30217970]; ALKBH3 (BioGRID) [PMID 25944111]; AMPD2 (BioGRID) [PMID 35831314]; AP4M1 (IntAct/BioGRID) [PMID 26496610]; APBB1 (BioGRID) [PMID 16055720]; APP (BioGRID) [PMID 21244100, 21832049]; AR (BioGRID) [PMID 35785414]; ARHGAP24 (BioGRID) [PMID 36168627]; ARMC7 (IntAct) [PMID 33509932]; ARRB1 (IntAct/BioGRID) [PMID 17620599]; ARRB2 (IntAct/BioGRID) [PMID 17620599]; ASXL1 (BioGRID) [PMID 36180891]; ASXL2 (BioGRID) [PMID 36180891]; ATF1 (BioGRID) [PMID 29884807, 35271311]; ATXN3 (BioGRID) [PMID 30455355].
SF3B2 interacts with BAG3 (IntAct/BioGRID) [PMID 26496610]; BAP1 (BioGRID) [PMID 34591877, 35446349]; BIRC3 (BioGRID) [PMID 30948266]; BLM (BioGRID) [PMID 19329795]; BMI1 (IntAct) [PMID 34316702]; BRCA1 (BioGRID) [PMID 26831064]; BRD4 (BioGRID) [PMID 32416067, 35987950]; BUD13 (IntAct) [PMID 33509932]; BZW1 (BioGRID) [PMID 35831314]; C7orf25 (IntAct/BioGRID) [PMID 21900206]; C8orf33 (IntAct/BioGRID) [PMID 21900206]; CAND1 (IntAct/BioGRID) [PMID 21145461]; CASK (BioGRID) [PMID 30217970]; CASP8 (IntAct) [PMID 34591642]; CCDC110 (IntAct/BioGRID) [PMID 30021884]; CCDC140 (BioGRID) [PMID 33961781]; CCDC97 (IntAct/BioGRID) [PMID 28514442, 33961781]; CCNF (BioGRID) [PMID 36114006]; CD2BP2 (BioGRID) [PMID 28561026]; CDC14A (BioGRID) [PMID 28675297]; CDC5L (IntAct/BioGRID) [PMID 11101529, 20467437, 33509932, 35831314]; CDCA5 (BioGRID) [PMID 31010829]; CDK9 (BioGRID) [PMID 26209609]; CEBPZ (IntAct/BioGRID) [PMID 30021884]; CETN1 (BioGRID) [PMID 33961781].
SF3B2 interacts with CFTR (IntAct/BioGRID) [PMID 26618866]; CHD3 (BioGRID) [PMID 28977666]; CHD4 (BioGRID) [PMID 28977666, 35831314]; CHEK2 (IntAct/BioGRID) [PMID 23178491]; CHERP (BioGRID) [PMID 35831314]; CIC (BioGRID) [PMID 29844126]; CIT (BioGRID) [PMID 31586073]; CNDP2 (BioGRID) [PMID 35831314]; COLGALT1 (BioGRID) [PMID 35831314]; COMMD4 (BioGRID) [PMID 35271311]; COMMD6 (BioGRID) [PMID 35271311]; COPA (BioGRID) [PMID 35831314]; COPB1 (BioGRID) [PMID 26344197]; COPE (BioGRID) [PMID 26344197]; COPG1 (BioGRID) [PMID 26344197]; COPS5 (BioGRID) [PMID 31950832]; CPSF6 (BioGRID) [PMID 24981860]; CRIPT (IntAct) [PMID 33509932]; CRNKL1 (IntAct/BioGRID) [PMID 33509932, 35831314]; CSAG2 (IntAct) [PMID 32761762]; CSAG3 (IntAct) [PMID 32761762]; CSNK2A1 (IntAct/BioGRID) [PMID 22113938, 35271311]; CSNK2A2 (BioGRID) [PMID 35271311]; CSNK2B (BioGRID) [PMID 35271311]; CTBP1 (IntAct) [PMID 31041561].
SF3B2 interacts with CTNNBL1 (BioGRID) [PMID 35831314]; CTTN (BioGRID) [PMID 24981860]; CUL3 (IntAct/BioGRID) [PMID 21145461, 35563538]; CUL4A (BioGRID) [PMID 32235678]; CUL7 (BioGRID) [PMID 24711643]; CWC15 (IntAct/BioGRID) [PMID 33509932, 35831314]; CWC22 (IntAct) [PMID 33509932]; CWC27 (IntAct) [PMID 33509932]; CYLD (BioGRID) [PMID 27591049]; DAB2 (BioGRID) [PMID 22323290]; DAXX (BioGRID) [PMID 33961781]; DCPS (BioGRID) [PMID 29478914]; DCTN4 (BioGRID) [PMID 35831314]; DDRGK1 (BioGRID) [PMID 32807901]; DDX39B (BioGRID) [PMID 35831314]; DDX41 (IntAct) [PMID 25920683]; DDX42 (BioGRID) [PMID 35271311, 35831314]; DDX46 (BioGRID) [PMID 35831314]; DHX15 (IntAct/BioGRID) [PMID 24304693, 29021621, 35831314]; DHX16 (IntAct/BioGRID) [PMID 22365833, 33509932]; DMD (IntAct/BioGRID) [PMID 30021884]; DNAJC8 (BioGRID) [PMID 33957083, 35271311, 35831314]; DOT1L (BioGRID) [PMID 35850772]; DYNC1H1 (BioGRID) [PMID 35831314]; ECPAS (BioGRID) [PMID 20682791].
SF3B2 interacts with ECT2 (BioGRID) [PMID 31586073]; EEF1A1 (BioGRID) [PMID 35831314]; EFTUD2 (IntAct/BioGRID) [PMID 28515276, 33509932]; EIF4A3 (IntAct/BioGRID) [PMID 23084401]; ELP1 (BioGRID) [PMID 35831314]; EMC2 (IntAct/BioGRID) [PMID 26496610]; ENG (IntAct/BioGRID) [PMID 31540324]; EP300 (BioGRID) [PMID 30110629, 33742100]; ERCC6 (BioGRID) [PMID 26030138]; ERG (BioGRID) [PMID 24591637]; EWSR1 (BioGRID) [PMID 29884807]; EZH2 (BioGRID) [PMID 24457600]; FANCD2 (BioGRID) [PMID 31180492]; FBP1 (BioGRID) [PMID 32041737]; FBXO6 (BioGRID) [PMID 22268729]; FBXW11 (BioGRID) [PMID 25515538]; FBXW7 (BioGRID) [PMID 33658012]; FGF13 (BioGRID) [PMID 33961781]; FGFR3 (IntAct) [PMID 32814053]; FKBP5 (BioGRID) [PMID 35831314]; FLNC (BioGRID) [PMID 35831314]; FMR1 (BioGRID) [PMID 30217970]; FOXQ1 (IntAct/BioGRID) [PMID 25609649]; FRA10AC1 (IntAct/BioGRID) [PMID 22365833]; FUS (BioGRID) [PMID 29884807, 35271311].
SF3B2 interacts with FXR1 (IntAct/BioGRID) [PMID 21653829]; FXR2 (IntAct/BioGRID) [PMID 21653829]; FZR1 (BioGRID) [PMID 33306668]; GCN1 (BioGRID) [PMID 35831314]; GFRA1 (BioGRID) [PMID 35831314]; GIGYF2 (BioGRID) [PMID 20696395, 35831314]; GLDC (BioGRID) [PMID 34244482]; GPATCH11 (BioGRID) [PMID 35271311]; GPKOW (IntAct) [PMID 33509932]; GRWD1 (BioGRID) [PMID 29991511]; H1-1 (BioGRID) [PMID 26186194]; H1-3 (BioGRID) [PMID 33961781]; H1-4 (IntAct/BioGRID) [PMID 28514442, 33961781]; H1-5 (BioGRID) [PMID 33961781]; H1-6 (BioGRID) [PMID 33961781]; H1-7 (BioGRID) [PMID 33961781]; H2AC4 (BioGRID) [PMID 33961781]; H2AC8 (BioGRID) [PMID 33961781]; H2AX (BioGRID) [PMID 33961781]; H3-3A (BioGRID) [PMID 17403666]; H3-3B (BioGRID) [PMID 17403666]; H3C1 (BioGRID) [PMID 26527279, 29764937]; H3C10 (BioGRID) [PMID 26527279, 29764937]; H3C11 (BioGRID) [PMID 26527279, 29764937]; H3C12 (BioGRID) [PMID 26527279, 29764937].
SF3B2 interacts with H3C2 (BioGRID) [PMID 26527279, 29764937]; H3C3 (BioGRID) [PMID 26527279, 29764937]; H3C4 (BioGRID) [PMID 26527279, 29764937]; H3C6 (BioGRID) [PMID 26527279, 29764937]; H3C7 (BioGRID) [PMID 26527279, 29764937]; H3C8 (BioGRID) [PMID 26527279, 29764937]; H4C1 (BioGRID) [PMID 30804502]; H4C11 (BioGRID) [PMID 30804502]; H4C12 (BioGRID) [PMID 30804502]; H4C13 (BioGRID) [PMID 30804502]; H4C14 (BioGRID) [PMID 30804502]; H4C15 (BioGRID) [PMID 30804502]; H4C16 (BioGRID) [PMID 30804502]; H4C2 (BioGRID) [PMID 30804502]; H4C3 (BioGRID) [PMID 30804502]; H4C4 (BioGRID) [PMID 30804502]; H4C5 (BioGRID) [PMID 30804502]; H4C6 (BioGRID) [PMID 30804502]; H4C8 (BioGRID) [PMID 30804502]; H4C9 (BioGRID) [PMID 30804502]; HDAC1 (BioGRID) [PMID 35831314]; HDAC11 (IntAct/BioGRID) [PMID 23752268]; HDAC5 (BioGRID) [PMID 21081666]; HDGFL3 (BioGRID) [PMID 35271311]; HDLBP (BioGRID) [PMID 36244648].
SF3B2 interacts with HEXIM1 (BioGRID) [PMID 29845934]; HIF1A (BioGRID) [PMID 27320910]; HMG20B (BioGRID) [PMID 35831314]; HNF4A (BIND) [PMID 14988562]; HNRNPA1 (BioGRID) [PMID 35831314]; HNRNPA2B1 (BioGRID) [PMID 35831314]; HNRNPC (IntAct/BioGRID) [PMID 22365833, 33961781, 35831314]; HNRNPF (BioGRID) [PMID 35831314]; HNRNPH1 (BioGRID) [PMID 35831314]; HNRNPM (BioGRID) [PMID 35831314]; HRAS (IntAct) [PMID 32814053]; HSP90AB1 (BioGRID) [PMID 35831314]; HSPA1A (BioGRID) [PMID 32687490]; HSPA1B (BioGRID) [PMID 32687490]; HSPA5 (BioGRID) [PMID 36042349]; HSPA7 (BioGRID) [PMID 32687490]; HSPA8 (BioGRID) [PMID 35831314]; HSPD1 (BioGRID) [PMID 35831314]; HTATSF1 (BioGRID) [PMID 35271311]; IDE (BioGRID) [PMID 35831314]; ILF2 (BioGRID) [PMID 35831314]; ITGA6 (IntAct/BioGRID) [PMID 30021884]; JUN (IntAct) [PMID 25609649]; KAT6A (BioGRID) [PMID 36180891]; KDM1A (IntAct/BioGRID) [PMID 23455924].
SF3B2 interacts with KIF14 (BioGRID) [PMID 31586073]; KIF20A (BioGRID) [PMID 31586073]; KIF23 (BioGRID) [PMID 31586073]; KPNA2 (BioGRID) [PMID 35831314]; KRAS (BioGRID) [PMID 27684187]; KRR1 (BioGRID) [PMID 33961781]; KRT18 (BioGRID) [PMID 35831314]; LARP7 (BioGRID) [PMID 29845934, 33961781]; LIN28A (IntAct/BioGRID) [PMID 24778252, 33961781, 34816099]; LIN28B (BioGRID) [PMID 33961781]; LRRK2 (IntAct) [PMID 24725412, 31046837]; LSM2 (IntAct/BioGRID) [PMID 22365833]; LSM3 (IntAct/BioGRID) [PMID 22365833]; MAGOH (IntAct/BioGRID) [PMID 23084401]; MAPT (IntAct) [PMID 26269332]; MATR3 (BioGRID) [PMID 29511296, 35831314]; MCM2 (BioGRID) [PMID 35831314]; MCM4 (BioGRID) [PMID 26344197, 35831314]; MCM6 (BioGRID) [PMID 35831314]; MCM7 (BioGRID) [PMID 35831314]; MEN1 (BioGRID) [PMID 35850772]; MEPCE (BioGRID) [PMID 17643375]; METTL14 (IntAct/BioGRID) [PMID 29507755]; METTL3 (IntAct/BioGRID) [PMID 29507755]; MIR1-1 (BioGRID) [PMID 28431233].
SF3B2 interacts with MIR1-2 (BioGRID) [PMID 28431233]; MIR106A (BioGRID) [PMID 28431233]; MIR106B (BioGRID) [PMID 28431233]; MIR107 (BioGRID) [PMID 28431233]; MIR10B (BioGRID) [PMID 28431233]; MIR122 (BioGRID) [PMID 28431233]; MIR128-1 (BioGRID) [PMID 28431233]; MIR128-2 (BioGRID) [PMID 28431233]; MIR138-1 (BioGRID) [PMID 28431233]; MIR138-2 (BioGRID) [PMID 28431233]; MIR141 (BioGRID) [PMID 28431233]; MIR143 (BioGRID) [PMID 28431233]; MIR145 (BioGRID) [PMID 28431233]; MIR155 (BioGRID) [PMID 28431233]; MIR15A (BioGRID) [PMID 28431233]; MIR15B (BioGRID) [PMID 28431233]; MIR16-1 (BioGRID) [PMID 28431233]; MIR16-2 (BioGRID) [PMID 28431233]; MIR17 (BioGRID) [PMID 28431233]; MIR18A (BioGRID) [PMID 28431233]; MIR18B (BioGRID) [PMID 28431233]; MIR199A1 (BioGRID) [PMID 28431233]; MIR199A2 (BioGRID) [PMID 28431233]; MIR19A (BioGRID) [PMID 28431233]; MIR19B1 (BioGRID) [PMID 28431233].
SF3B2 interacts with MIR19B2 (BioGRID) [PMID 28431233]; MIR200A (BioGRID) [PMID 28431233]; MIR200B (BioGRID) [PMID 28431233]; MIR200C (BioGRID) [PMID 28431233]; MIR205 (BioGRID) [PMID 28431233]; MIR206 (BioGRID) [PMID 28431233]; MIR20A (BioGRID) [PMID 28431233]; MIR20B (BioGRID) [PMID 28431233]; MIR21 (BioGRID) [PMID 28431233]; MIR214 (BioGRID) [PMID 28431233]; MIR221 (BioGRID) [PMID 28431233]; MIR222 (BioGRID) [PMID 28431233]; MIR25 (BioGRID) [PMID 28431233]; MIR29A (BioGRID) [PMID 28431233]; MIR29B2 (BioGRID) [PMID 28431233]; MIR29C (BioGRID) [PMID 28431233]; MIR31 (BioGRID) [PMID 28431233]; MIR34A (BioGRID) [PMID 28431233]; MIR34B (BioGRID) [PMID 28431233]; MIR34C (BioGRID) [PMID 28431233]; MIR363 (BioGRID) [PMID 28431233]; MIR429 (BioGRID) [PMID 28431233]; MIR451A (BioGRID) [PMID 28431233]; MIR7-2 (BioGRID) [PMID 28431233]; MIR7-3 (BioGRID) [PMID 28431233].
SF3B2 interacts with MIR9-1 (BioGRID) [PMID 28431233]; MIR9-2 (BioGRID) [PMID 28431233]; MIR92A1 (BioGRID) [PMID 28431233]; MIR92A2 (BioGRID) [PMID 28431233]; MIR93 (BioGRID) [PMID 28431233]; MIR98 (BioGRID) [PMID 28431233]; MIRLET7A1 (BioGRID) [PMID 28431233]; MIRLET7A2 (BioGRID) [PMID 28431233]; MIRLET7A3 (BioGRID) [PMID 28431233]; MIRLET7B (BioGRID) [PMID 28431233]; MIRLET7C (BioGRID) [PMID 28431233]; MIRLET7D (BioGRID) [PMID 28431233]; MIRLET7E (BioGRID) [PMID 28431233]; MIRLET7F1 (BioGRID) [PMID 28431233]; MIRLET7F2 (BioGRID) [PMID 28431233]; MIRLET7G (BioGRID) [PMID 28431233]; MIRLET7I (BioGRID) [PMID 28431233]; MMGT1 (BioGRID) [PMID 27342126]; MSH6 (BioGRID) [PMID 35831314]; MTF1 (BioGRID) [PMID 28416769]; MYC (BioGRID) [PMID 29467282, 30415952, 35013218, 36424410]; MYCN (BioGRID) [PMID 35013218]; MYH10 (BioGRID) [PMID 35831314]; MYO1C (IntAct/BioGRID) [PMID 26496610]; NAA40 (BioGRID) [PMID 33916271].
SF3B2 interacts with NCAPD2 (BioGRID) [PMID 35831314]; NCAPG (BioGRID) [PMID 35831314]; NCAPH (BioGRID) [PMID 35831314]; NCBP1 (IntAct) [PMID 32960270]; NCBP2 (IntAct) [PMID 32960270]; NCBP3 (IntAct) [PMID 32960270]; NDN (IntAct/BioGRID) [PMID 32529326]; NEIL1 (BioGRID) [PMID 33961781]; NEIL3 (IntAct/BioGRID) [PMID 26496610]; NEK4 (IntAct/BioGRID) [PMID 25798074]; NHLRC2 (BioGRID) [PMID 31594818]; NOL12 (BioGRID) [PMID 26186194]; NR2C2 (BioGRID) [PMID 30463901]; NSD2 (BioGRID) [PMID 31248990]; NSRP1 (BioGRID) [PMID 35271311]; NTRK1 (BioGRID) [PMID 25921289]; NUDCD2 (BioGRID) [PMID 32665550]; OASL (BioGRID) [PMID 33961781]; OBSL1 (BioGRID) [PMID 24711643]; PABPC5 (BioGRID) [PMID 33961781]; PAGE4 (BioGRID) [PMID 32698014]; PAK4 (IntAct) [PMID 29100370]; PCBP2 (IntAct/BioGRID) [PMID 22365833]; PHB1 (BioGRID) [PMID 27025967]; PHF5A (IntAct/BioGRID) [PMID 22939629, 24981860, 33509932, 33961781, 35831314].
SF3B2 interacts with PHLPP1 (BioGRID) [PMID 33397691]; PINK1 (BioGRID) [PMID 31300519]; PLEKHA4 (BioGRID) [PMID 31091453]; PLRG1 (IntAct/BioGRID) [PMID 33509932, 35831314]; PLS3 (BioGRID) [PMID 35831314]; PPIE (BioGRID) [PMID 27684187]; PPIL2 (IntAct) [PMID 33509932]; PPP1CA (BioGRID) [PMID 35831314]; PPP4C (BioGRID) [PMID 35271311]; PPP4R1 (BioGRID) [PMID 35831314]; PPP4R2 (IntAct/BioGRID) [PMID 28330616, 35271311]; PPP4R3A (BioGRID) [PMID 35271311, 35831314]; PRC1 (BioGRID) [PMID 30217970, 31586073]; PRDX3 (BioGRID) [PMID 35831314]; PREP (BioGRID) [PMID 35831314]; PRKDC (BioGRID) [PMID 35831314]; PRKN (BioGRID) [PMID 33305682, 35256949, 35509820, 35987950]; PRMT1 (BioGRID) [PMID 34728620]; PRMT9 (IntAct/BioGRID) [PMID 25737013, 35271311]; PRP4K (BioGRID) [PMID 35271311]; PRPF19 (BioGRID) [PMID 35831314]; PRPF3 (IntAct/BioGRID) [PMID 22365833]; PRPF40A (IntAct/BioGRID) [PMID 16055720, 22365833]; PRPF8 (IntAct/BioGRID) [PMID 22365833, 28515276, 33509932, 35831314]; PRR11 (IntAct/BioGRID) [PMID 26186194, 28514442, 33961781].
SF3B2 interacts with PRR3 (BioGRID) [PMID 33961781]; PRRC2C (BioGRID) [PMID 35831314]; PSME3 (BioGRID) [PMID 26344197]; PSPC1 (BioGRID) [PMID 24981860]; PTBP3 (IntAct/BioGRID) [PMID 22575643, 33961781]; PTPN11 (BioGRID) [PMID 35831314]; PUF60 (BioGRID) [PMID 35831314]; PYHIN1 (BioGRID) [PMID 28077445]; RAB1A (BioGRID) [PMID 35831314]; RAF1 (BioGRID) [PMID 36244648]; RANBP1 (BioGRID) [PMID 35831314]; RANBP2 (BioGRID) [PMID 35271311]; RBM10 (BioGRID) [PMID 30217970]; RBM11 (IntAct/BioGRID) [PMID 26186194, 33961781, 35914814]; RBM17 (IntAct/BioGRID) [PMID 28514442, 33961781, 35271311, 35831314]; RBM39 (BioGRID) [PMID 28302793, 35271311]; RBM42 (BioGRID) [PMID 22939629]; RBM48 (IntAct) [PMID 33509932]; RBM7 (IntAct/BioGRID) [PMID 12634307, 22365833, 26186194, 27905398, 28514442, 33961781]; RBM8A (IntAct/BioGRID) [PMID 22365833]; RBMX (BioGRID) [PMID 22939629, 35831314]; RBMX2 (IntAct) [PMID 33509932]; RC3H1 (BioGRID) [PMID 26170170, 30209976]; RC3H2 (BioGRID) [PMID 30209976]; RCHY1 (BioGRID) [PMID 34091597].
SF3B2 interacts with RECQL4 (BioGRID) [PMID 29229926]; REST (BioGRID) [PMID 27976729]; REXO4 (BioGRID) [PMID 33961781]; RICTOR (BioGRID) [PMID 35973513]; RIGI (BioGRID) [PMID 32513696]; RIN3 (IntAct/BioGRID) [PMID 32552912]; RIOK1 (BioGRID) [PMID 21081503]; RNF113A (IntAct/BioGRID) [PMID 22365833, 33509932, 35819319]; RNF151 (BioGRID) [PMID 33961781]; RNF2 (BioGRID) [PMID 24457600]; RNF4 (BioGRID) [PMID 32521226]; RNPC3 (BioGRID) [PMID 35271311]; RNPS1 (IntAct) [PMID 17353931]; RNU11 (BioGRID) [PMID 15146077]; RNU12 (BioGRID) [PMID 15146077]; RPA1 (BioGRID) [PMID 24332808]; RPA2 (BioGRID) [PMID 24332808]; RPA3 (BioGRID) [PMID 24332808]; RPL19 (BioGRID) [PMID 33961781]; RPL23A (BioGRID) [PMID 33961781]; RPL23AP32 (BioGRID) [PMID 33961781]; RPL26 (BioGRID) [PMID 33961781]; RPL3 (BioGRID) [PMID 33961781]; RPL35 (BioGRID) [PMID 33961781]; RPL7A (BioGRID) [PMID 33961781].
SF3B2 interacts with RPS10 (BioGRID) [PMID 33961781]; RPS16 (BioGRID) [PMID 33961781]; RPS19 (BioGRID) [PMID 33961781]; RPS2 (BioGRID) [PMID 33961781]; RPS7 (BioGRID) [PMID 35831314]; RPS8 (BioGRID) [PMID 26186194, 33961781]; RPSA (BioGRID) [PMID 26186194, 33961781]; RPSA2 (BioGRID) [PMID 33961781]; RRM1 (BioGRID) [PMID 35831314]; RSL1D1 (BioGRID) [PMID 33961781]; RUNX1 (BioGRID) [PMID 28533407]; SCARNA22 (BioGRID) [PMID 22751105]; SCNM1 (IntAct) [PMID 33509932]; SF1 (IntAct/BioGRID) [PMID 26420826, 35831314]; SF3A1 (BioGRID) [PMID 35271311, 35831314]; SF3A2 (IntAct/BioGRID) [PMID 12234937, 17332742, 22939629, 35271311, 35831314]; SF3A3 (BioGRID) [PMID 24981860, 35271311, 35831314]; SF3B1 (IntAct/BioGRID) [PMID 10490618, 12234937, 21981285, 22939629, 24981860, 26344197 and 5 more]; SF3B3 (IntAct/BioGRID) [PMID 10490618, 22939629, 26344197, 33509932, 35271311, 35831314]; SF3B4 (BIND/IntAct/BioGRID) [PMID 7958871, 16189514, 22365833, 22939629, 24981860, 25416956 and 6 more]; SF3B5 (IntAct/BioGRID) [PMID 22939629, 26344197, 33509932, 35271311, 35831314]; SF3B6 (IntAct/BioGRID) [PMID 22939629, 24981860, 26344197, 33509932, 35271311, 35831314]; SFPQ (BioGRID) [PMID 35831314]; SGK1 (IntAct) [PMID 17353931]; SIPA1L2 (IntAct/BioGRID) [PMID 30021884].
SF3B2 interacts with SIRT7 (BioGRID) [PMID 22586326]; SKIC8 (BioGRID) [PMID 35271311]; SLC4A1AP (BioGRID) [PMID 35271311]; SLU7 (IntAct/BioGRID) [PMID 22365833, 35831314]; SMAD2 (IntAct) [PMID 20195357]; SMAD3 (BIND) [PMID 14651998]; SMARCAD1 (BioGRID) [PMID 21549307]; SMC2 (BioGRID) [PMID 35831314]; SMC4 (BioGRID) [PMID 35831314]; SMIM20 (BioGRID) [PMID 22939629]; SMN1 (IntAct) [PMID 25737013]; SMN2 (IntAct) [PMID 25737013]; SMNDC1 (IntAct/BioGRID) [PMID 17353931, 33961781, 35831314]; SMURF1 (BioGRID) [PMID 23184937]; SNAI1 (BioGRID) [PMID 29331416]; SNIP1 (IntAct/BioGRID) [PMID 30404004, 33509932]; SNRNP200 (IntAct/BioGRID) [PMID 22365833, 25849387, 33509932, 35831314]; SNRNP40 (IntAct) [PMID 33509932]; SNRNP70 (BioGRID) [PMID 29802200, 35831314]; SNRPA (BioGRID) [PMID 35271311, 35831314]; SNRPA1 (IntAct/BioGRID) [PMID 22939629, 26186194, 28514442, 33961781, 35271311, 35831314]; SNRPB (IntAct/BioGRID) [PMID 33509932, 33961781, 35271311, 35831314]; SNRPB2 (BioGRID) [PMID 22939629, 33961781, 35271311, 35831314]; SNRPC (BioGRID) [PMID 35271311]; SNRPD1 (IntAct/BioGRID) [PMID 22939629, 33509932, 35271311, 35831314].
SF3B2 interacts with SNRPD2 (IntAct/BioGRID) [PMID 33509932, 35271311, 35831314]; SNRPD3 (IntAct/BioGRID) [PMID 22939629, 33509932, 33961781, 35831314]; SNRPE (IntAct/BioGRID) [PMID 28514442, 33509932, 33961781, 35831314]; SNRPF (IntAct/BioGRID) [PMID 33509932, 33961781, 35271311]; SNRPG (IntAct/BioGRID) [PMID 28514442, 33509932, 33961781]; SNRPGP15 (IntAct) [PMID 28514442]; SNRPN (IntAct/BioGRID) [PMID 28514442, 33961781]; SNW1 (IntAct/BioGRID) [PMID 20467437, 33509932, 35831314]; SPDL1 (BioGRID) [PMID 30258100]; SRP9 (BioGRID) [PMID 35271311]; SRPK1 (BioGRID) [PMID 35831314]; SRRM1 (IntAct/BioGRID) [PMID 16159877, 33509932, 35831314]; SRRM2 (IntAct/BioGRID) [PMID 16159877, 33509932]; SRSF1 (BioGRID) [PMID 35831314]; SRSF11 (BioGRID) [PMID 26344197]; SRSF2 (BioGRID) [PMID 35831314]; SRSF3 (BioGRID) [PMID 33961781]; SRSF4 (BioGRID) [PMID 33961781]; SRSF5 (BioGRID) [PMID 33961781]; SRSF9 (BioGRID) [PMID 22939629]; STAG2 (BioGRID) [PMID 35831314]; STAU1 (BioGRID) [PMID 23125841]; STIP1 (BioGRID) [PMID 33239621]; SUGP1 (BioGRID) [PMID 35271311]; SUMO2 (BioGRID) [PMID 32786267].
SF3B2 interacts with SURF6 (BioGRID) [PMID 33961781]; SUZ12 (BioGRID) [PMID 24457600]; TAF15 (BioGRID) [PMID 29884807]; TCEA1 (BioGRID) [PMID 17643375, 22939629]; TCERG1 (BioGRID) [PMID 15456888, 16055720]; TENT4B (BioGRID) [PMID 26496610]; TEPSIN (IntAct/BioGRID) [PMID 26496610]; TERF2 (BioGRID) [PMID 19329795]; TERF2IP (BioGRID) [PMID 34079125]; TFIP11 (BioGRID) [PMID 35831314]; THOC1 (IntAct/BioGRID) [PMID 22365833, 22939629]; THRAP3 (BioGRID) [PMID 22939629]; TIMM13 (IntAct/BioGRID) [PMID 26496610]; TIPARP (BioGRID) [PMID 35439318]; TMED9 (BioGRID) [PMID 22939629]; TMOD2 (BioGRID) [PMID 22939629]; TMOD3 (BioGRID) [PMID 35831314]; TOE1 (IntAct/BioGRID) [PMID 22365833]; TOP2A (BioGRID) [PMID 35831314]; TOPBP1 (BioGRID) [PMID 30217970]; TOX4 (BioGRID) [PMID 22939629]; TP53 (BioGRID) [PMID 23443559]; TPM1 (BioGRID) [PMID 22939629]; TPM2 (BioGRID) [PMID 22939629]; TRA2B (BioGRID) [PMID 35831314].
SF3B2 interacts with TRAP1 (BioGRID) [PMID 35831314]; TRIM14 (BioGRID) [PMID 29053956]; TRIM24 (BioGRID) [PMID 22939629]; TRIM25 (BioGRID) [PMID 29117863]; TRIM33 (BioGRID) [PMID 36261009]; TRIM50 (BioGRID) [PMID 28431233]; TRIM67 (BioGRID) [PMID 36215168]; TTC14 (IntAct/BioGRID) [PMID 22365833]; TTC33 (BioGRID) [PMID 24981860, 35271311]; TXN (BioGRID) [PMID 35831314]; U2AF1 (IntAct/BioGRID) [PMID 22365833]; U2AF2 (IntAct/BioGRID) [PMID 26641092, 27720643, 28514442, 33961781, 35831314]; U2SURP (BioGRID) [PMID 24981860, 35271311, 35831314]; UBE2O (BioGRID) [PMID 36273042]; UBQLN2 (BioGRID) [PMID 30442662]; UFL1 (BioGRID) [PMID 32807901]; USP7 (BioGRID) [PMID 36243803]; UTP23 (BioGRID) [PMID 33961781]; VASP (BioGRID) [PMID 22939629]; VIRMA (BioGRID) [PMID 29507755]; VPS50 (IntAct/BioGRID) [PMID 26496610]; VTA1 (BioGRID) [PMID 35831314]; WARS1 (BioGRID) [PMID 35831314]; WBP4 (IntAct/BioGRID) [PMID 28838205]; WDHD1 (BioGRID) [PMID 35831314].
SF3B2 interacts with WDR5 (BioGRID) [PMID 33022573]; WWOX (BioGRID) [PMID 24550385]; WWP2 (BioGRID) [PMID 31048545]; XAB2 (IntAct/BioGRID) [PMID 22365833, 35831314]; XRCC3 (IntAct/BioGRID) [PMID 26496610]; XRCC6 (BioGRID) [PMID 30585729]; YBX1 (BioGRID) [PMID 22939629, 35831314]; YBX2 (BioGRID) [PMID 33961781]; YES1 (IntAct/BioGRID) [PMID 31980649]; YWHAE (BioGRID) [PMID 23472066]; YWHAZ (BioGRID) [PMID 35831314]; ZBTB2 (BioGRID) [PMID 33301849]; ZBTB47 (BioGRID) [PMID 33961781]; ZC3H18 (BioGRID) [PMID 29298432]; ZC3H8 (BioGRID) [PMID 26186194]; ZCCHC10 (IntAct/BioGRID) [PMID 22365833]; ZCCHC8 (BioGRID) [PMID 35831314]; ZCRB1 (IntAct/BioGRID) [PMID 28514442, 33961781, 35271311]; ZNF346 (BioGRID) [PMID 33961781]; ZNF830 (IntAct/BioGRID) [PMID 22365833]; ZRANB1 (BioGRID) [PMID 35944360]; ZRSR2 (IntAct/BioGRID) [PMID 26186194, 28514442, 33961781].
SF3B2 is in a complex with ACIN1 (CORUM) [PMID 12226669]; ALYREF (CORUM) [PMID 11991638, 12226669]; AQR (CORUM) [PMID 11991638, 12226669]; BCAS2 (CORUM) [PMID 11101529, 12226669]; BUD13 (IntAct/CORUM) [PMID 12226669, 14681455, 30765414, 31744343]; BUD31 (CORUM) [PMID 12226669]; BZW1 (CORUM) [PMID 11101529]; CACTIN (CORUM) [PMID 11991638, 12226669]; CD2BP2 (CORUM) [PMID 12226669]; CDC40 (CORUM) [PMID 11991638, 12226669]; CDC5L (CORUM) [PMID 11101529, 11991638, 12226669]; CDK12 (CORUM) [PMID 12226669]; CFAP20 (CORUM) [PMID 12226669]; CHERP (CORUM) [PMID 12234937]; CIRBP (CORUM) [PMID 12226669]; CPSF6 (CORUM) [PMID 12226669]; CRNKL1 (CORUM) [PMID 11991638, 12226669]; CTNNBL1 (CORUM) [PMID 12226669]; CWC15 (CORUM) [PMID 11101529, 11991638, 12226669]; CWC22 (CORUM) [PMID 11991638, 12226669]; CWC27 (CORUM) [PMID 11991638]; DDX17 (CORUM) [PMID 12226669]; DDX23 (CORUM) [PMID 11991638, 12226669]; DDX39B (CORUM) [PMID 12226669]; DDX3X (CORUM) [PMID 12226669].
SF3B2 is in a complex with DDX41 (CORUM) [PMID 11991638, 12226669]; DDX42 (CORUM) [PMID 12234937]; DDX46 (IntAct/CORUM) [PMID 12226669, 12234937, 14681455, 30765414, 31744343]; DDX5 (CORUM) [PMID 11991638, 12226669]; DHX15 (CORUM) [PMID 12226669, 12234937, 15146077]; DHX16 (CORUM) [PMID 12226669]; DHX35 (CORUM) [PMID 11991638]; DHX38 (CORUM) [PMID 11991638, 12226669]; DHX8 (CORUM) [PMID 11991638, 12226669]; DHX9 (CORUM) [PMID 12226669]; DNAJC8 (CORUM) [PMID 12226669, 12234937]; DYNC1H1 (CORUM) [PMID 11101529]; EFTUD2 (CORUM) [PMID 11991638, 12226669]; EIF4A3 (CORUM) [PMID 11991638, 12226669]; ESS2 (CORUM) [PMID 11991638, 12226669]; FRG1 (CORUM) [PMID 11991638]; GCN1 (CORUM) [PMID 11101529]; GPATCH1 (CORUM) [PMID 11991638]; HMG20B (CORUM) [PMID 12234937]; HNRNPA1 (CORUM) [PMID 11991638]; HNRNPA2B1 (CORUM) [PMID 11991638]; HNRNPA3 (CORUM) [PMID 11991638]; HNRNPC (CORUM) [PMID 11991638]; HNRNPF (CORUM) [PMID 11991638]; HNRNPH1 (CORUM) [PMID 11991638].
SF3B2 is in a complex with HNRNPK (CORUM) [PMID 11991638]; HNRNPM (CORUM) [PMID 11991638]; HNRNPR (CORUM) [PMID 11991638]; HNRNPU (CORUM) [PMID 11991638]; HSPA8 (CORUM) [PMID 11101529]; HSPD1 (CORUM) [PMID 12234937]; HTATSF1 (IntAct/CORUM) [PMID 12226669, 14681455, 30765414, 31744343]; IGF2BP3 (CORUM) [PMID 12226669]; IK (CORUM) [PMID 12226669]; ILF2 (CORUM) [PMID 11101529]; ISY1 (CORUM) [PMID 11991638, 12226669]; LSM2 (CORUM) [PMID 11991638, 12226669]; LSM3 (CORUM) [PMID 11991638, 12226669]; LSM4 (CORUM) [PMID 12226669]; LSM6 (CORUM) [PMID 12226669]; LSM7 (CORUM) [PMID 12226669]; LUC7L3 (CORUM) [PMID 12226669]; MAGOH (CORUM) [PMID 11991638, 12226669]; MFAP1 (CORUM) [PMID 12226669]; MOV10 (CORUM) [PMID 12226669]; MTREX (CORUM) [PMID 11991638, 12226669]; NCBP1 (CORUM) [PMID 12226669]; NCBP2 (CORUM) [PMID 12226669]; NUDT21 (CORUM) [PMID 12226669]; PABPC1 (CORUM) [PMID 11991638, 12226669].
SF3B2 is in a complex with PAXBP1 (CORUM) [PMID 12226669]; PDCD7 (CORUM) [PMID 15146077]; PHF5A (IntAct/CORUM) [PMID 12234937, 14681455, 27720643, 30765414, 31744343, 32140746]; PLRG1 (CORUM) [PMID 11101529, 11991638, 12226669]; PNN (CORUM) [PMID 11991638]; PPIE (CORUM) [PMID 11991638, 12226669]; PPIH (CORUM) [PMID 12226669]; PPIL1 (CORUM) [PMID 11991638, 12226669]; PPIL2 (CORUM) [PMID 12226669]; PPIL3 (CORUM) [PMID 11991638, 12226669]; PPM1D (CORUM) [PMID 11101529]; PPM1G (CORUM) [PMID 12226669]; PPP1CA (CORUM) [PMID 11101529]; PPWD1 (CORUM) [PMID 11991638, 12226669]; PRKDC (CORUM) [PMID 11101529]; PRP4K (CORUM) [PMID 11991638, 12226669]; PRPF18 (CORUM) [PMID 12226669]; PRPF19 (CORUM) [PMID 11101529, 11991638, 12226669]; PRPF3 (CORUM) [PMID 12226669]; PRPF31 (CORUM) [PMID 12226669]; PRPF4 (CORUM) [PMID 12226669]; PRPF40A (CORUM) [PMID 12226669]; PRPF6 (CORUM) [PMID 11991638, 12226669]; PRPF8 (CORUM) [PMID 11991638, 12226669, 15146077]; PUF60 (CORUM) [PMID 12226669, 12234937].
SF3B2 is in a complex with RALY (CORUM) [PMID 11991638]; RBM15 (CORUM) [PMID 12226669]; RBM17 (CORUM) [PMID 12226669, 12234937]; RBM22 (CORUM) [PMID 11991638, 12226669]; RBM25 (CORUM) [PMID 12226669]; RBM39 (CORUM) [PMID 12226669]; RBM8A (CORUM) [PMID 11991638, 12226669]; RBMX (CORUM) [PMID 11101529, 11991638]; RBMX2 (IntAct) [PMID 14681455, 30765414, 31744343]; RNPC3 (CORUM) [PMID 15146077]; RNPS1 (CORUM) [PMID 12226669]; SART1 (CORUM) [PMID 11991638, 12226669]; SCAF8 (CORUM) [PMID 11101529]; SF1 (CORUM) [PMID 12226669]; SF3A1 (IntAct/CORUM) [PMID 11991638, 12226669, 12234937, 14681455, 30765414, 31744343]; SF3A2 (IntAct/CORUM) [PMID 11991638, 12226669, 12234937, 14681455, 30765414, 31744343]; SF3A3 (IntAct/CORUM) [PMID 11991638, 12226669, 12234937, 14681455, 30765414, 31744343]; SF3B1 (IntAct/CORUM) [PMID 11101529, 11991638, 12226669, 12234937, 14681455, 15146077 and 4 more]; SF3B3 (IntAct/CORUM) [PMID 11991638, 12226669, 12234937, 14681455, 15146077, 27720643 and 3 more]; SF3B4 (IntAct/CORUM) [PMID 11101529, 12226669, 12234937, 14681455, 15146077, 27720643 and 3 more]; SF3B5 (IntAct/CORUM) [PMID 12234937, 14681455, 15146077, 27720643, 30765414, 31744343 and 1 more]; SF3B6 (IntAct/CORUM) [PMID 12226669, 12234937, 14681455, 15146077, 27720643, 30765414 and 2 more]; SFI1 (CORUM) [PMID 11101529]; SFPQ (CORUM) [PMID 11101529]; SLU7 (CORUM) [PMID 11991638, 12226669].
SF3B2 is in a complex with SMNDC1 (CORUM) [PMID 12226669, 12234937]; SMU1 (CORUM) [PMID 12226669]; SNIP1 (IntAct) [PMID 14681455, 30765414, 31744343]; SNRNP200 (CORUM) [PMID 11991638, 12226669]; SNRNP25 (CORUM) [PMID 15146077]; SNRNP27 (CORUM) [PMID 12226669]; SNRNP35 (CORUM) [PMID 15146077]; SNRNP40 (CORUM) [PMID 11991638, 12226669]; SNRNP48 (CORUM) [PMID 15146077]; SNRNP70 (CORUM) [PMID 12226669]; SNRPA (CORUM) [PMID 11101529, 12226669]; SNRPA1 (IntAct/CORUM) [PMID 11101529, 11991638, 12226669, 12234937, 14681455, 30765414 and 1 more]; SNRPB (IntAct/CORUM) [PMID 11991638, 12226669, 12234937, 14681455, 15146077, 30765414 and 1 more]; SNRPB2 (IntAct/CORUM) [PMID 11991638, 12226669, 12234937, 14681455, 30765414, 31744343]; SNRPC (CORUM) [PMID 12226669]; SNRPD1 (IntAct/CORUM) [PMID 11101529, 11991638, 12226669, 12234937, 14681455, 15146077 and 2 more]; SNRPD2 (IntAct/CORUM) [PMID 11101529, 11991638, 12226669, 12234937, 14681455, 15146077 and 2 more]; SNRPD3 (IntAct/CORUM) [PMID 11101529, 11991638, 12226669, 12234937, 14681455, 15146077 and 2 more]; SNRPE (IntAct/CORUM) [PMID 11991638, 12226669, 12234937, 14681455, 15146077, 30765414 and 1 more]; SNRPF (IntAct/CORUM) [PMID 11991638, 12226669, 12234937, 14681455, 15146077, 30765414 and 1 more]; SNRPG (IntAct/CORUM) [PMID 11991638, 12226669, 12234937, 14681455, 15146077, 30765414 and 1 more]; SNU13 (CORUM) [PMID 12226669]; SNW1 (CORUM) [PMID 11991638, 12226669]; SPEN (CORUM) [PMID 12226669]; SRRM1 (CORUM) [PMID 11101529, 11991638, 12226669].
SF3B2 is in a complex with SRRM2 (CORUM) [PMID 11991638, 12226669]; SRRT (CORUM) [PMID 12226669]; SRSF1 (CORUM) [PMID 11101529, 11991638, 12226669, 12234937]; SRSF11 (CORUM) [PMID 12226669]; SRSF2 (CORUM) [PMID 11101529, 12226669]; SRSF3 (CORUM) [PMID 12226669]; SRSF4 (CORUM) [PMID 12226669]; SRSF5 (CORUM) [PMID 12226669]; SRSF6 (CORUM) [PMID 12226669]; SRSF7 (CORUM) [PMID 12226669]; SRSF9 (CORUM) [PMID 12226669]; SYF2 (CORUM) [PMID 11991638, 12226669]; SYNCRIP (CORUM) [PMID 11991638]; TCERG1 (CORUM) [PMID 12226669]; TCF4 (CORUM) [PMID 11101529]; TFIP11 (CORUM) [PMID 11991638, 12226669]; THOC1 (CORUM) [PMID 12226669]; THOC2 (CORUM) [PMID 12226669]; THOC3 (CORUM) [PMID 12226669]; THOC5 (CORUM) [PMID 12226669]; THOC6 (CORUM) [PMID 12226669]; THOC7 (CORUM) [PMID 12226669]; TOP2A (CORUM) [PMID 11101529]; TRA2B (CORUM) [PMID 12226669]; TRAP1 (CORUM) [PMID 12234937].
SF3B2 is in a complex with TRIR (CORUM) [PMID 12226669]; TXNL4A (CORUM) [PMID 12226669]; U2AF1 (CORUM) [PMID 11991638, 12226669, 12234937]; U2AF2 (CORUM) [PMID 12226669, 12234937]; U2SURP (CORUM) [PMID 12226669, 12234937]; USP39 (CORUM) [PMID 12226669]; VIRMA (CORUM) [PMID 12226669]; WBP11 (CORUM) [PMID 12226669]; WDR83 (CORUM) [PMID 11991638]; WTAP (CORUM) [PMID 12226669]; XAB2 (CORUM) [PMID 11991638, 12226669]; YBX1 (CORUM) [PMID 15146077]; ZCCHC8 (CORUM) [PMID 11991638]; ZCRB1 (CORUM) [PMID 15146077]; ZMAT5 (CORUM) [PMID 15146077]; ZNF207 (CORUM) [PMID 12226669]; ZRSR2 (CORUM) [PMID 15146077].